# protein serine/threonine phosphatase activity (GO:0004722)

Organism: Mus musculus
Source: miEAA, GO Annotations indirect mature

microRNAs (124):
mmu-miR-216a-5p, mmu-miR-7b-5p, mmu-miR-9-5p, mmu-miR-290a-3p, mmu-miR-340-5p, mmu-miR-499-5p, mmu-miR-467g, mmu-miR-335-3p, mmu-miR-217-5p, mmu-miR-344e-3p, mmu-miR-26b-5p, mmu-miR-329-3p, mmu-miR-466n-3p, mmu-miR-674-5p, mmu-miR-3082-5p, mmu-miR-106b-5p, mmu-miR-717, mmu-miR-669e-5p, mmu-miR-467a-5p, mmu-miR-466l-3p, mmu-miR-140-5p, mmu-miR-136-5p, mmu-miR-125b-5p, mmu-let-7b-5p, mmu-miR-669m-3p,
mmu-miR-374b-5p, mmu-miR-494-3p, mmu-miR-3572-3p, mmu-miR-301a-3p, mmu-miR-431-5p, mmu-miR-21a-5p, mmu-miR-410-3p, mmu-miR-101a-3p, mmu-miR-5114, mmu-miR-706, mmu-miR-93-5p, mmu-miR-467f, mmu-miR-106a-5p, mmu-miR-10b-5p, mmu-miR-145a-5p, mmu-miR-687, mmu-miR-298-5p, mmu-miR-24-3p, mmu-miR-412-3p, mmu-miR-297a-5p, mmu-miR-20b-5p, mmu-miR-144-3p, mmu-miR-124-3p, mmu-miR-703, mmu-miR-466a-3p,
mmu-miR-544-5p, mmu-miR-425-5p, mmu-miR-19b-3p, mmu-miR-669m-5p, mmu-miR-297b-3p, mmu-miR-694, mmu-miR-466i-3p, mmu-miR-181a-5p, mmu-miR-148a-3p, mmu-miR-214-3p, mmu-miR-211-5p, mmu-miR-1983, mmu-miR-669n, mmu-miR-1195, mmu-miR-152-3p, mmu-miR-466q, mmu-miR-339-5p, mmu-miR-3473a, mmu-miR-23a-5p, mmu-miR-3072-3p, mmu-miR-743b-3p, mmu-miR-325-3p, mmu-miR-451a, mmu-miR-292a-3p, mmu-miR-10a-5p,
mmu-miR-3089-5p, mmu-miR-1958, mmu-miR-5135, mmu-miR-466f-5p, mmu-miR-324-3p, mmu-miR-568, mmu-miR-129-5p, mmu-miR-466m-5p, mmu-miR-30e-5p, mmu-miR-219a-5p, mmu-miR-466e-3p, mmu-miR-486a-5p, mmu-miR-365-3p, mmu-miR-369-3p, mmu-miR-18a-5p, mmu-miR-362-3p, mmu-miR-541-5p, mmu-miR-150-5p, mmu-miR-574-5p, mmu-miR-466d-3p, mmu-miR-466h-5p, mmu-miR-466j, mmu-miR-205-5p, mmu-miR-3098-5p, mmu-miR-17-5p,
mmu-miR-696, mmu-miR-495-3p, mmu-miR-362-5p, mmu-miR-301b-3p, mmu-miR-466f-3p, mmu-miR-3105-5p, mmu-miR-3473d, mmu-miR-1906, mmu-miR-19a-3p, mmu-miR-26a-5p, mmu-miR-743a-3p, mmu-miR-20a-5p, mmu-miR-684, mmu-miR-709, mmu-miR-204-5p, mmu-miR-669f-3p, mmu-miR-489-3p, mmu-miR-344d-3p, mmu-miR-5127, mmu-miR-125a-5p, mmu-miR-1192, mmu-miR-1199-5p, mmu-miR-3097-3p, mmu-miR-190a-5p
